Organism: Homo sapiens
Source: Enrichr library Orphanet Augmented 2021
Set type: genes associated with a disease
Resource: http://www.orphadata.org/

Genes (101):
AADAT, ABI2, ACVR2B, ADAMTS19, ADGRA3, ADGRL2, ADGRL3, ADGRV1, AFDN, AIF1L, ALDH7A1, ARFGEF3, ATRNL1, BMP7, BMPR1A, CACHD1, CADPS2, CAP2, CDH3, CDON, COL4A5, CSRNP3, CXADR, DCLK1, DLG5,
EFNB3, ENAH, EPHA7, ERBB4, ERC2, FAT1, FAT3, FAXC, FBN3, FGFR2, FHOD3, FIGN, FLRT3, FNBP1L, FRAS1, FREM2, FZD3, GAREM1, GRIP1, GULP1, HCN4, HS6ST2, HS6ST3, ID4, IGSF3,
IL17RD, JPH1, KIAA1549, KIF1A, LYPD6, MAGI1, MARK1, MPDZ, MSI1, NCKAP1, NEBL, NEO1, NKAIN1, OBSL1, PBX1, PCDH19, PCDH7, PCDHA11, PCDHA12, PCDHAC1, PCDHAC2, PCLO, PFN2, PHF21B, PLCH1,
PLEKHH1, PPP1R9A, PRKAA2, PRTG, PTPN13, PTPRF, PTPRG, PTPRU, PWWP3B, RIMS4, ROBO1, SDK1, SEMA3E, SERTAD4, SHROOM2, SHROOM3, SLIT2, SOX2, STOX2, TENM3, TJP1, TRIM2, TSPAN6, TUSC3, VANGL2,
ZNF462

Gene list: Fraser syndrome ORPHA:2052
